Organism: Schizosaccharomyces pombe
Source: Gene Ontology annotations
Aspect: biological process
Evidence codes: IBA biological aspect of ancestor; IEA electronic annotation

Genes annotated directly (3):
- atg11 (autophagy associated protein kinase regulator Atg11): involved in, IBA
- rpl1201 (60S ribosomal protein uL11): involved in, IEA
- rpl1202 (60S ribosomal protein uL11): involved in, IEA

GO term: ribophagy
The selective degradation of mature ribosomes by macroautophagy.
Identifier: GO:0034517
Parent terms: is a macroautophagy
